# holoprosencephaly 12 with or without pancreatic agenesis

Organism: Homo sapiens
Source: GenCC gene-disease validity submissions

Genes (1):
- CNOT1 (CCR4-NOT transcription complex subunit 1): moderate (autosomal dominant, Ambry Genetics); limited (autosomal dominant, ClinGen) PMID:31006510 PMID:31006513; strong (autosomal dominant, Labcorp Genetics (formerly Invitae)) PMID:31006510 PMID:31006513; strong (autosomal dominant, G2P) PMID:31006510 PMID:31006513

Identifier: MONDO:0032787
